# SLCO4C1

Organism: Homo sapiens
Source: miEAA, miRTarBase mature

microRNAs (26):
- hsa-miR-137-3p
- hsa-miR-4455
- hsa-miR-3938
- hsa-miR-1264
- hsa-miR-1185-5p
- hsa-miR-6752-3p
- hsa-miR-578
- hsa-miR-516b-3p
- hsa-miR-3605-5p
- hsa-miR-615-3p
- hsa-miR-6858-5p
- hsa-miR-4689
- hsa-miR-676-5p
- hsa-miR-124-5p
- hsa-miR-516a-3p
- hsa-miR-3915
- hsa-miR-2115-5p
- hsa-miR-148b-3p
- hsa-miR-1224-5p
- hsa-miR-518f-3p
- hsa-miR-670-5p
- hsa-miR-3692-3p
- hsa-miR-335-5p
- hsa-miR-7162-5p
- hsa-miR-574-5p
- hsa-miR-3679-5p
